Gene set: levodopa
Species: Homo sapiens
Database: Enrichr library DSigDB
Set type: genes related to a drug: targets, kinase assay hits, perturbation signatures and literature links
Resource: http://tanlab.ucdenver.edu/DSigDB/DSigDBv1.0/

Genes (35):
APEX1, AR, BLM, CA1, CA12, CA14, CA2, CA3, CA4, CA5A, CA5B, CA6, CBX1, DRD1, DRD3, EGFR, EHMT2, FEN1, FYN, HSD17B10, IL1B, KDM4A, KDM4E, LCK, MBD2,
MPHOSPH8, POLH, POLI, POLK, PSIP1, RECQL, SIRT5, TRA, UHRF1, WRN
